frontotemporal dementia and/or amyotrophic lateral sclerosis 7
Xenopus tropicalis, Alliance of Genome Resources disease annotations

A frontotemporal dementia and/or amyotrophic lateral sclerosis that has material basis in heterozygous mutation in CHMP2B on 3p11.2.

Identifier: DOID:0111227
Synonyms: ALS17; ALS17 (FORMERLY); amyotrophic lateral sclerosis 17; AMYOTROPHIC LATERAL SCLEROSIS 17 (FORMERLY); amyotrophic lateral sclerosis type 17; CHMP2B-RELATED
Parent terms: is a Frontotemporal Dementia and/or Amyotrophic Lateral Sclerosis
Evidence codes: IEA electronic annotation

Associated genes (2):
- chmp2b (charged multivesicular body protein 2B): implicated via orthology, IEA based on CHMP2B (Hsa)
- chmp2a (charged multivesicular body protein 2A): implicated via orthology, IEA based on DID4 (Sce)
